Transcription factor: RAX2 (retina and anterior neural fold homeobox 2)
Species: Homo sapiens
Database: ChEA3 tissue library, lung
Content: genes co-expressed with the factor in samples of this tissue

Co-expressed genes (300):
TRMT112P6, STAG3L2, GNB1L, ANP32BP1, AL360294.1, AP4S1, RP11-617J18.1, TIMM10B, HPRT1, PSMA6P2, RP11-443I9.1, HNRNPA1P63, AC016700.4, AC006978.6, RPS4XP1, RP4-725G10.3, ZNF619, OR6R2P, MRE11, PEX1, CTD-2186M15.1, COX6B2, SLC12A8, DBI, NME6,
SLC30A3, HMGB1P45, ABCB9, TRPC3, MRPL20, FFAR1, SETP3, RP11-745O10.4, CFHR1, RPS7P1, SUCLG1, MRPL14, TIMM8B, TRIM69, ISY1, RNF216P1, CCNI, RPL21P112, RCVRN, FBXO27, RP11-465N4.2, NRP2, RP11-771F20.1, TMEM14DP, MFF,
CENPA, SLC7A9, GSTZ1, LRATD1, MICOS10, HSPA8P18, ZNF470, EIF2B4, KBTBD12, ZBED8, SNAPC1, NPM1P39, BCL2L15, SETP22, ZFHX4, NPAP1, SWSAP1, GSTM4, SAMD11, MED18, COMMD10, SMARCE1P1, RP11-2I17.1, TREX2, TRIM54,
GINS2, RALBP1, NPM1P33, RP11-305B6.1, SLC25A34, TMEM14B, SPRYD3, OPA3, LENG9, EIF5AP2, AC006335.11, UQCC1, POP5, FGF9, CDH15, PGAM1, RP11-701I24.1, MTHFD1L, CARM1LP, SLC22A11, PTGES3P1, ZNF497, RP11-434D12.1, SLC30A6, AOC4P,
PHKG1, UBA52, ACTG1P17, HDDC2, P2RX4, CFL1, MRO, NALF1, GSTT4, CINP, RP11-151F5.2, DNAAF8, MTND1P15, RP5-994D16.12, THG1L, TRIM66, TMEM69, BIRC5, P2RX5-TAX1BP3, CTRL, OR7D2, FHIT, PTCD1, RP11-546B8.5, HOXA5,
TSNAX, SPDYE21, RP11-464D20.2, ARFRP1, DIRAS2, RP11-3D23.1, TRPM3, AC008132.13, AC110926.4, RBM41, NCBP3, ZNF490, LETM2, MUTYH, CTC-329H14.1, RPS6P20, LRMDA, LCN12, NFS1, ACTR3C, HSD17B13, KCNA4, DENND10, RP11-597G23.1, IMMP1L,
PTGES3L, RBM22P2, RNASEH2C, ST13P5, MIXL1, NSMCE2, COL27A1, ZNF446, POFUT4, RP11-80H18.3, ZNF93, TMEM17, RP11-730A19.5, LLPH, CTD-2245F17.3, HSPA8P7, CYP3A43, SMIM12, LRRC3, LRRC58, UQCC3, C3orf62, TRAPPC2B, GNG7, CLDN16,
MLIP, ZNF321P, RSBN1L, TRMT112, CTD-2290C23.2, PKD1P6, CACNA1F, COX5A, AFMID, IGLON5, TCF23, MIGA1, CD33, C7orf25, BRICD5, RP11-358L22.2, PIGH, ANKRD35, PTK6, C1DP1, CLNK, CLXN, ZNF169, NPAS3, DYNLT2B,
RPL21P135, ASB18, CIMIP5, ZNF320, RP11-475C16.1, IAH1, PEX26, ZNF563, HAMP, TMEM266, UNC79, AC073551.1, COX7C, WBP4, POLR2F, SRP54-AS1, REX1BD, GAPDHP72, RP11-347C12.3, CRACR2A, GPAT4, UBL5, PNLIPRP1, F2RL3, ANKRD19P,
AADACL3, CYP2B6, NDUFB6, ZMAT2, POLR1C, COPS9, RP11-529H20.3, RP11-401E5.2, TSGA13, AS3MT, RBM43, EEF1A1P19, EEF1AKMT3, GABRQ, FLG2, PFDN2, MRPL32, TLL2, MRPL22, ATP5MJ, ZNF875, DAZAP1, SELENOH, RAB26, SIGLEC8,
ZNF419, CTB-50L17.14, AC016908.1, ZNF675, FUT8, YBX1P1, OTUB1, PET100, GS1-466O4.5, PCCA, EEF1A1P7, ZNF785, TSEN15P3, IGLVI-42, CTD-2501O3.2, ANKLE1, RP11-863N1.4, OR5BR1P, RP1-60G11.1, CFAP92, CEP19, USP9YP17, FAM90A5, RP11-485B17.12, EXOSC7,
FAM90A14, CA6, FUZ, IGLV3-31, RP11-108F14.1, RP11-586K12.5, TRBV5-2, RP11-25L5.2, RP11-541G7.4, DORIP1, RP11-111A24.1, AP000457.2, RP11-373F14.1, RP11-401E14.3, RNF214, ELOCP14, ELOCP7, HNRNPDLP3, TRIAP1P1, MRPS18C, PNPLA4P1, RP11-358N4.5, MTND1P1, RP11-483E23.10, RP4-655C5.7
